Gene set: GOBP_BILE_ACID_BIOSYNTHETIC_PROCESS
Species: Mus musculus
Database: MSigDB 2026.2.Mm, GO biological process
Description: bile acid biosynthetic process
Exact source: GO:0006699

Members (28):
- Abcd3 (ATP-binding cassette, sub-family D member 3)
- Acox2 (acyl-Coenzyme A oxidase 2, branched chain)
- Akr1d1 (aldo-keto reductase family 1, member D1)
- Amacr (alpha-methylacyl-CoA racemase)
- Baat (bile acid-Coenzyme A: amino acid N-acyltransferase)
- Ces1a (carboxylesterase 1A)
- Ces1e (carboxylesterase 1E)
- Ces1f (carboxylesterase 1F)
- Ces1g (carboxylesterase 1G)
- Cyp27a1 (cytochrome P450, family 27, subfamily a, polypeptide 1)
- Cyp39a1 (cytochrome P450, family 39, subfamily a, polypeptide 1)
- Cyp7a1 (cytochrome P450, family 7, subfamily a, polypeptide 1)
- Cyp7b1 (cytochrome P450, family 7, subfamily b, polypeptide 1)
- Cyp8b1 (cytochrome P450, family 8, subfamily b, polypeptide 1)
- Errfi1 (ERBB receptor feedback inhibitor 1)
- Fgf15 (fibroblast growth factor 15)
- Fgfr4 (fibroblast growth factor receptor 4)
- Hnf1a (HNF1 homeobox A)
- Hsd17b10 (hydroxysteroid (17-beta) dehydrogenase 10)
- Malrd1 (MAM and LDL receptor class A domain containing 1)
- Nr1d1 (nuclear receptor subfamily 1, group D, member 1)
- Pex2 (peroxisomal biogenesis factor 2)
- Prox1 (prospero homeobox 1)
- Sirt1 (sirtuin 1)
- Slc27a2 (solute carrier family 27 (fatty acid transporter), member 2)
- Slc27a5 (solute carrier family 27 (fatty acid transporter), member 5)
- Star (steroidogenic acute regulatory protein)
- Stard4 (StAR related lipid transfer domain containing 4)
